5'-nucleotidase activity
Gallus gallus, Gene Ontology annotations

Catalysis of the reaction: a nucleoside 5'-phosphate + H2O = a nucleoside + phosphate.

Identifier: GO:0008253
Synonyms: 5' nucleotidase activity
Parent terms: is a nucleotidase activity
Child terms with annotated genes: 5'-deoxynucleotidase activity (3)
Aspect: molecular function
Evidence codes: IBA biological aspect of ancestor; IDA direct assay; IEA electronic annotation; ISS sequence or structural similarity

Genes annotated directly (5):
- ALPL (alkaline phosphatase, biomineralization associated): enables, IEA
- NT5C2 (5'-nucleotidase, cytosolic II): enables, IDA PMID:6060459; IDA (has input 5'-xanthylate(2-)) PMID:6060459; IDA (has input 2'-deoxyguanosine 5'-monophosphate(2-)) PMID:6060459; IBA; 2 more
- NT5C3A (5'-nucleotidase, cytosolic IIIA): enables, IEA; ISS; IBA
- NT5C3B (5'-nucleotidase, cytosolic IIIB): enables, ISS
- NT5DC4 (5'-nucleotidase domain containing 4): enables, IBA; IEA

Genes annotated directly: enables, IEA; IBA (5):
- LOC770392 (cytosolic 5'-nucleotidase 1A-like)
- NT5C1A (5'-nucleotidase, cytosolic IA)
- NT5C1B (5'-nucleotidase, cytosolic IB)
- NT5E (5'-nucleotidase ecto)
- NT5M (5',3'-nucleotidase, mitochondrial)

Shown not to apply (1):
- NT5C3B : enables, IBA

Further genes annotated to more specific terms (1):
HDDC2
